# long QT syndrome

Organism: Mus musculus
Source: Alliance of Genome Resources disease annotations
Evidence codes: IEA electronic annotation

An autosomal genetic disease that is characterized by delayed repolarization of the heart following a heartbeat increases the risk of episodes of torsade de pointes (TDP, a form of irregular heartbeat that originates from the ventricles).

Associated genes (15):
- Scn5a (sodium channel, voltage-gated, type V, alpha): implicated via orthology, IEA based on SCN5A (Hsa)
- Kcnh2 (potassium voltage-gated channel, subfamily H (eag-related), member 2): implicated via orthology, IEA based on KCNH2 (Hsa), unc-103 (Cel)
- Kcnh6 (potassium voltage-gated channel, subfamily H (eag-related), member 6): implicated via orthology, IEA based on kcnh6a (Dre), unc-103 (Cel)
- Kcnq5 (potassium voltage-gated channel, subfamily Q, member 5): implicated via orthology, IEA based on KCNQ (Dme), kqt-1 (Cel)
- Snta1 (syntrophin, acidic 1): implicated via orthology, IEA based on SNTA1 (Hsa)
- Arhgap6 (Rho GTPase activating protein 6): implicated via orthology, IEA based on rga-6 (Cel)
- Arhgap36 (Rho GTPase activating protein 36): implicated via orthology, IEA based on rga-6 (Cel)
- Kcnq1 (potassium voltage-gated channel, subfamily Q, member 1): implicated via orthology, IEA based on KCNQ1 (Hsa), Kcnq1 (Rno), kqt-3 (Cel); IEA based on KCNQ1 (Hsa)
- Kcnh7 (potassium voltage-gated channel, subfamily H (eag-related), member 7): implicated via orthology, IEA based on unc-103 (Cel)
- Kcnq3 (potassium voltage-gated channel, subfamily Q, member 3): implicated via orthology, IEA based on KCNQ (Dme), kqt-1 (Cel)
- Kcnq4 (potassium voltage-gated channel, subfamily Q, member 4): implicated via orthology, IEA based on KCNQ (Dme), kqt-1 (Cel)
- Kcnq2 (potassium voltage-gated channel, subfamily Q, member 2): implicated via orthology, IEA based on KCNQ (Dme), kqt-1 (Cel)
- Ank2 (ankyrin 2, brain): implicated via orthology, IEA based on ANK2 (Hsa)
- Kcne1 (potassium voltage-gated channel, Isk-related subfamily, member 1): implicated via orthology, IEA based on KCNE1 (Hsa)
- Kcne2 (potassium voltage-gated channel, Isk-related subfamily, gene 2): implicated via orthology, IEA based on KCNE2 (Hsa)

Further genes annotated to more specific terms (13):
Akap9, Alg10, Cacna1c, Cacna1d, Cacna1f, Cacna1s, Calm1, Calm2, Calm3, Cav3, Kcnj2, Kcnj5, Scn4b

Identifier: DOID:2843
Synonyms: long Q-T syndrome; LQT; PROLONGED QT INTERVAL
Parent terms: is a intrinsic cardiomyopathy; is a congenital heart disease; is a syndrome; is a Cardiac Arrhythmias
Child terms with annotated genes: Andersen-Tawil syndrome (1); Timothy syndrome (4); long QT syndrome 16 (1); long QT syndrome 1 (1); long QT syndrome 2 (3); long QT syndrome 3 (1); long QT syndrome 5 (1); long QT syndrome 6 (1); long QT syndrome 8 (1); long QT syndrome 9 (1); long QT syndrome 10 (1); long QT syndrome 11 (1); long QT syndrome 12 (1); long QT syndrome 13 (1); long QT syndrome 14 (1); long QT syndrome 15 (1); Jervell-Lange Nielsen syndrome (2)
